Organism: Drosophila melanogaster
Source: Gene Ontology annotations
Aspect: biological process
Further genes annotated only to more specific terms: 391
Evidence codes: IEA electronic annotation

Genes annotated directly: involved in, IEA (9):
- TotM (Turandot M)
- TotX (Turandot X)
- Itgbn (Integrin betanu subunit)
- TotF (Turandot F)
- TotB (Turandot B)
- TotC (Turandot C)
- TotE (Turandot E)
- TotA (Turandot A)
- TotZ (Turandot Z)

GO term: immune system process
Any process involved in the development or functioning of the immune system, an organismal system for calibrated responses to potential internal or invasive threats.
Identifier: GO:0002376
Parent terms: is a biological_process
Child terms with annotated genes: immune effector process (42); activation of immune response (36); myeloid cell homeostasis (1); production of molecular mediator of immune response (2); immune system development (43); immune response (323); antigen processing and presentation (1); hemocyte proliferation (6); hemocyte differentiation (34)
